Organism: Mus musculus
Source: Gene Ontology annotations
Aspect: biological process
Evidence codes: IEA electronic annotation; ISO sequence orthology

Genes annotated directly (1):
- Ppm1f (protein phosphatase 1F (PP2C domain containing)): involved in, IEA; ISO

Genes annotated directly: involved in, ISO (5):
- Snx12 (sorting nexin 12)
- Wwp2 (WW domain containing E3 ubiquitin protein ligase 2)
- Snx3 (sorting nexin 3)
- Ndfip1 (Nedd4 family interacting protein 1)
- Ndfip2 (Nedd4 family interacting protein 2)

Further genes annotated to more specific terms (145):
- Ins2 (insulin II)
- Pim3 (Pim3, proto-oncogene, serine/threonine kinase)
- Sp100 (nuclear antigen Sp100)
- Cdk5 (cyclin dependent kinase 5)
- Hnf4a (hepatic nuclear factor 4, alpha)
- Mtnr1b (melatonin receptor 1B)
- Erlec1 (endoplasmic reticulum lectin 1)
- Foxo1 (forkhead box O1)
- Acvr1c (activin A receptor, type IC)
- Mup1 (major urinary protein 1)
- Tbc1d1 (TBC1 domain family, member 1)
- Pkdcc (protein kinase domain containing, cytoplasmic)
- Ywhab (tyrosine 3-monooxygenase/tryptophan 5-monooxygenase activation protein, beta polypeptide)
- Oprm1 (opioid receptor, mu 1)
- Mup5 (major urinary protein 5)
- Cyp51 (cytochrome P450, family 51)
- Pde4c (phosphodiesterase 4C, cAMP specific)
- Fkbp1b (FK506 binding protein 1b)
- Drd2 (dopamine receptor D2)
- Mdfic (MyoD family inhibitor domain containing)
- Rangap1 (RAN GTPase activating protein 1)
- Ghsr (growth hormone secretagogue receptor)
- Rab23 (RAB23, member RAS oncogene family)
- Nfkbia (nuclear factor of kappa light polypeptide gene enhancer in B cells inhibitor, alpha)
- F2r (coagulation factor II thrombin receptor)
- Nos1 (nitric oxide synthase 1, neuronal)
- Kcnq1 (potassium voltage-gated channel, subfamily Q, member 1)
- Sumo1 (small ubiquitin-like modifier 1)
- Pde1c (phosphodiesterase 1C)
- Lypla1 (lysophospholipase 1)
- Neo1 (neogenin)
- Sergef (secretion regulating guanine nucleotide exchange factor)
- Abcc8 (ATP-binding cassette, sub-family C member 8)
- Mup11 (major urinary protein 11)
- Nf1 (neurofibromin 1)
- Anxa1 (annexin A1)
- Ccn3 (cellular communication network factor 3)
- Txn1 (thioredoxin 1)
- Erp29 (endoplasmic reticulum protein 29)
- Ube2j1 (ubiquitin-conjugating enzyme E2J 1)
- Drd4 (dopamine receptor D4)
- Sytl4 (synaptotagmin-like 4)
- Cd36 (CD36 molecule)
- Os9 (amplified in osteosarcoma)
- Il12b (interleukin 12b)
- Stxbp5l (syntaxin binding protein 5-like)
- Idua (iduronidase, alpha-L)
- Syt4 (synaptotagmin IV)
- Rab11fip3 (RAB11 family interacting protein 3 (class II))
- Pfkl (phosphofructokinase, liver, B-type)
- Ptpmt1 (protein tyrosine phosphatase, mitochondrial 1)
- Adtrp (androgen dependent TFPI regulating protein)
- Prkn (parkin RBR E3 ubiquitin protein ligase)
- Lyplal1 (lysophospholipase-like 1)
- Rhbdf1 (rhomboid 5 homolog 1)
- Chga (chromogranin A)
- Hdac1 (histone deacetylase 1)
- Nr1h3 (nuclear receptor subfamily 1, group H, member 3)
- Park7 (Parkinson disease (autosomal recessive, early onset) 7)
- Rab11fip5 (RAB11 family interacting protein 5 (class I))
- Hmgcr (3-hydroxy-3-methylglutaryl-Coenzyme A reductase)
- Kcnj11 (potassium inwardly rectifying channel, subfamily J, member 11)
- Cabp1 (calcium binding protein 1)
- Gnaz (guanine nucleotide binding protein, alpha z subunit)
- Ei24 (etoposide induced 2.4 mRNA)
- Adipoq (adiponectin, C1Q and collagen domain containing)
- Ifnb1 (interferon beta 1, fibroblast)
- Ghrl (ghrelin)
- Csprs (component of Sp100-rs)
- Vsnl1 (visinin-like 1)
- Mup3 (major urinary protein 3)
- Rptor (regulatory associated protein of MTOR, complex 1)
- Rhbdf2 (rhomboid 5 homolog 2)
- Kcnj6 (potassium inwardly-rectifying channel, subfamily J, member 6)
- Pkig (protein kinase inhibitor, gamma)
- Derl2 (Der1-like domain family, member 2)
- Psmd9 (proteasome (prosome, macropain) 26S subunit, non-ATPase, 9)
- Mup2 (major urinary protein 2)
- Mup4 (major urinary protein 4)
- Epha5 (Eph receptor A5)
- Eny2 (ENY2 transcription and export complex 2 subunit)
- Rab11fip1 (RAB11 family interacting protein 1 (class I))
- Ppp3ca (protein phosphatase 3, catalytic subunit, alpha isoform)
- Fermt1 (fermitin family member 1)
- Bard1 (BRCA1 associated RING domain 1)
- Hadh (hydroxyacyl-Coenzyme A dehydrogenase)
- Madd (MAP-kinase activating death domain)
- Ubac2 (ubiquitin associated domain containing 2)
- Npff (neuropeptide FF-amide peptide precursor)
- Midn (midnolin)
- Il1b (interleukin 1 beta)
- Yod1 (YOD1 deubiquitinase)
- Ywhae (tyrosine 3-monooxygenase/tryptophan 5-monooxygenase activation protein, epsilon polypeptide)
- Pde3b (phosphodiesterase 3B, cGMP-inhibited)
- Sirt4 (sirtuin 4)
- Ins1 (insulin I)
- Ptpn11 (protein tyrosine phosphatase, non-receptor type 11)
- Ndufaf2 (NADH:ubiquinone oxidoreductase complex assembly factor 2)
- Uts2 (urotensin 2)
- Ptger3 (prostaglandin E receptor 3 (subtype EP3))
- Gbp4 (guanylate binding protein 4)
- Pkia (protein kinase inhibitor, alpha)
- Pde8b (phosphodiesterase 8B)
- Map4k4 (mitogen-activated protein kinase kinase kinase kinase 4)
- Rest (RE1-silencing transcription factor)
- Mtnr1a (melatonin receptor 1A)
- Rsad2 (radical S-adenosyl methionine domain containing 2)
- Cd200 (CD200 molecule)
- Srebf1 (sterol regulatory element binding transcription factor 1)
- Akap1 (A kinase anchor protein 1)
- Derl3 (Der1-like domain family, member 3)
- Srcin1 (SRC kinase signaling inhibitor 1)
- Irs1 (insulin receptor substrate 1)
- Nmu (neuromedin U)
- Fam3d (FAM3 metabolism regulating signaling molecule D)
- Nmur1 (neuromedin U receptor 1)
- Adra2a (adrenergic receptor, alpha 2a)
- Jagn1 (jagunal vesicle mediated transporter 1)
- Dph3 (diphthamine biosynthesis 3)
- Ufm1 (ubiquitin-fold modifier 1)
- Hdac3 (histone deacetylase 3)
- Inhbb (inhibin beta-B)
- Sirt6 (sirtuin 6)
- Csk (c-src tyrosine kinase)
- Aldh7a1 (aldehyde dehydrogenase family 7, member A1)
- Srrm3 (serine/arginine repetitive matrix 3)
- Fam76b (family with sequence similarity 76, member B)
- Frmd4a (FERM domain containing 4A)
- Kcnb1 (potassium voltage gated channel, Shab-related subfamily, member 1)
- Il12a (interleukin 12a)
- Klf7 (Kruppel-like transcription factor 7 (ubiquitous))
- Crhr2 (corticotropin releasing hormone receptor 2)
- Idh2 (isocitrate dehydrogenase 2 (NADP+), mitochondrial)
- Apoe (apolipoprotein E)
- Anxa5 (annexin A5)
- Tgs1 (trimethylguanosine synthase 1)
- Svip (small VCP/p97-interacting protein)
- Drd3 (dopamine receptor D3)
- Chp1 (calcineurin-like EF hand protein 1)
- Apod (apolipoprotein D)
- Angpt1 (angiopoietin 1)
- Ube2g2 (ubiquitin-conjugating enzyme E2G 2)
- Ucp2 (uncoupling protein 2 (mitochondrial, proton carrier))
- Ddi2 (DNA-damage inducible protein 2)
- Gnao1 (guanine nucleotide binding protein, alpha O)

GO term: negative regulation of protein transport
Any process that stops, prevents, or reduces the frequency, rate or extent of the directed movement of a protein into, out of or within a cell, or between cells, by means of some agent such as a transporter or pore.
Identifier: GO:0051224
Synonyms: down regulation of protein transport; down-regulation of protein transport; downregulation of protein transport
Parent terms: is a negative regulation of transport; is a regulation of protein transport; is a negative regulation of protein localization; is a negative regulation of establishment of protein localization
Regulates: negatively regulates protein transport
Child terms with annotated genes: negative regulation of Golgi to plasma membrane protein transport (6); negative regulation of protein secretion (98); negative regulation of intracellular protein transport (33); negative regulation of retrograde protein transport, ER to cytosol (9)
